Organism: Rattus norvegicus
Source: Rat Genome Database disease ontology annotations
Evidence codes: ISO sequence orthology

Genes annotated directly (1):
- Slc7a5 (solute carrier family 7 member 5): disease progression, ISO PMID:18440724

Disease: large cell neuroendocrine carcinoma
A lung large cell carcinoma that derives from neuroendocrine cells.
Identifier: DOID:0050872
Parent terms: is a large cell carcinoma; is a lung large cell carcinoma
